Gene list: positive regulation of amide metabolic process
Species: Homo sapiens
Database: Harmonizome dataset GO Biological Process Annotations 2025
Link: http://amigo.geneontology.org/amigo/term/GO:0034250
Set type: biological process
Association: gene-biological process associations from curated gene annotations
Measurement: association by literature curation

Genes (24):
ABCA2, ABCG1, APOE, CASP3, CHRFAM7A, CLU, DAND5, EFNA1, ENPP7, EPHA4, GSAP, GSK3A, IFNG, IFNGR1, LRRTM3, PICALM, PLA2G6, PRKCD, RELA, ROCK2, SIRT3, SLC2A13, SPHK2, TNF
